catabolic process (GO:0009056)
Homo sapiens, miEAA, GO Annotations indirect mature

microRNAs (62):
- hsa-miR-4324
- hsa-miR-6880-5p
- hsa-miR-4434
- hsa-miR-660-3p
- hsa-miR-6829-3p
- hsa-miR-3714
- hsa-miR-6876-5p
- hsa-miR-4739
- hsa-miR-629-3p
- hsa-miR-3928-3p
- hsa-miR-4722-3p
- hsa-miR-6727-3p
- hsa-miR-6764-5p
- hsa-miR-7515
- hsa-miR-106b-5p
- hsa-miR-6851-5p
- hsa-miR-1976
- hsa-miR-4763-3p
- hsa-miR-6791-3p
- hsa-miR-1200
- hsa-miR-6760-5p
- hsa-miR-4476
- hsa-miR-6747-3p
- hsa-miR-4779
- hsa-miR-6840-3p
- hsa-miR-4756-5p
- hsa-miR-7847-3p
- hsa-miR-4726-3p
- hsa-miR-6770-5p
- hsa-miR-1915-3p
- hsa-miR-6869-5p
- hsa-miR-26b-5p
- hsa-miR-1207-5p
- hsa-miR-5571-5p
- hsa-miR-4516
- hsa-miR-5697
- hsa-miR-1252-5p
- hsa-miR-765
- hsa-miR-18a-3p
- hsa-miR-3689d
- hsa-miR-4441
- hsa-miR-4465
- hsa-miR-4270
- hsa-miR-3915
- hsa-miR-4710
- hsa-miR-3202
- hsa-miR-6805-5p
- hsa-miR-6878-5p
- hsa-miR-605-3p
- hsa-miR-6808-5p
- hsa-miR-6893-5p
- hsa-miR-7854-3p
- hsa-miR-7106-5p
- hsa-miR-544b
- hsa-miR-940
- hsa-miR-4279
- hsa-miR-92a-3p
- hsa-miR-26a-5p
- hsa-miR-6754-5p
- hsa-miR-1321
- hsa-miR-5703
- hsa-miR-1297
